# Tbx4

Organism: Mus musculus
Source: miEAA, miRTarBase mature

microRNAs (9):
mmu-miR-410-3p, mmu-miR-344e-3p, mmu-miR-344d-3p, mmu-miR-875-3p, mmu-miR-362-3p, mmu-miR-466l-3p, mmu-miR-369-3p, mmu-miR-374b-5p, mmu-miR-329-3p
